# distal arthrogryposis

Organism: Mus musculus
Source: Rat Genome Database disease ontology annotations
Evidence codes: IAGP association of genotype and phenotype; ISO sequence orthology

A muscle tissue disease characterized by congenital joint contractures of hand and feet.

Genes annotated directly (19):
- Ascc1 (activating signal cointegrator 1 complex subunit 1): ISO from ClinVar PMID:25741868
- Ash1l (ASH1 like histone lysine methyltransferase): ISO from ClinVar PMID:25741868
- Chat (choline O-acetyltransferase): ISO from ClinVar PMID:25741868
- Dync1h1 (dynein cytoplasmic 1 heavy chain 1): ISO from ClinVar PMID:10862709
- Ecel1 (endothelin converting enzyme-like 1): IAGP from MouseDO; ISO from ClinVar PMID:25741868
- Fbn2 (fibrillin 2): IAGP from MouseDO
- Kcnk9 (potassium channel, subfamily K, member 9): ISO from ClinVar
- Magel2 (MAGE family member L2): ISO from ClinVar PMID:25473036
- Mybpc1 (myosin binding protein C, slow-type): ISO from ClinVar PMID:25741868
- Myh13 (myosin, heavy polypeptide 13, skeletal muscle): ISO from ClinVar PMID:25741868
- Myh3 (myosin, heavy polypeptide 3, skeletal muscle, embryonic): ISO from ClinVar PMID:25741868
- Mylpf (myosin light chain, phosphorylatable, fast skeletal muscle): ISO from ClinVar
- Nalcn (sodium leak channel, non-selective): ISO from ClinVar PMID:25683120
- Piezo2 (piezo-type mechanosensitive ion channel component 2): ISO from ClinVar PMID:25741868
- Ryr1 (ryanodine receptor 1, skeletal muscle): ISO from ClinVar PMID:25741868
- Tnni2 (troponin I, skeletal, fast 2): IAGP from MouseDO; ISO from ClinVar PMID:12592607
- Ush2a (usherin): ISO from ClinVar PMID:10729113
- Usp14 (ubiquitin specific peptidase 14): ISO from ClinVar PMID:25741868
- Vipas39 (VPS33B interacting protein, apical-basolateral polarity regulator, spe-39 homolog): ISO from ClinVar PMID:20190753

Further genes annotated to more specific terms (13):
- Adamts15 (ADAM metallopeptidase with thrombospondin type 1 motif 15)
- Myhas (myosin heavy chain gene antisense RNA)
- Met (met proto-oncogene, receptor tyrosine kinase)
- Tpm2 (tropomyosin 2, beta)
- Fbn1 (fibrillin 1)
- Tnnt3 (troponin T3, skeletal, fast)
- Zc4h2 (zinc finger, C4H2 domain containing)
- Snapc4 (small nuclear RNA activating complex, polypeptide 4)
- Cyfip1 (cytoplasmic FMR1 interacting protein 1)
- Cntnap1 (contactin associated protein-like 1)
- Myh8 (myosin, heavy polypeptide 8, skeletal muscle, perinatal)
- Depdc5 (DEP domain containing 5)
- Uba1 (ubiquitin-like modifier activating enzyme 1)

Identifier: DOID:0050646
Synonyms: distal arthrogryposis multiplex congenita
Parent terms: is a arthrogryposis multiplex congenita; is a muscle tissue disease
Child terms with annotated genes: distal arthrogryposis type 11 (1); distal arthrogryposis type 12 (1); distal arthrogryposis type 10 (3); distal arthrogryposis type 5D (1); congenital contractural arachnodactyly (2); distal arthrogryposis type 1 (5); distal arthrogryposis type 7 (3); Freeman-Sheldon syndrome (1); distal arthrogryposis type 3 (1); distal arthrogryposis type 5 (1); Schaaf-Yang syndrome (2); X-linked spinal muscular atrophy 2 (2); Distal Arthrogryposis, with Impaired Proprioception and Touch (1); Distal Arthrogryposis Type 2 (4)
